Organism: Homo sapiens
Source: ChIP-Atlas target genes
Method: ChIP-seq peaks within 5 kb of the transcription start site, averaged over public experiments; at most 1,000 genes are listed

Genes ranked by mean peak score (341):
WDR74, MTRNR2L1, DUX4, TMEM107, SIRT4, CCDC200, PTPN6, C12orf57, DNAJB4, TTI2, GTPBP6, FRG2C, CCN1, NPAS4, ZNF367, COL23A1, POLDIP3, HTR5A, SCRIB, FRG2, PARP2, EGR1, SAV1, HDAC1, BMAL1,
ZC3H10, RPL41, HEXIM1, CCDC80, P4HB, SYCE2, MTRNR2L2, MSH3, DHFR, ADARB1, XRCC2, PPP6R3, IRF9, GSTA4, H2BC5, H1-4, CSKMT, C11orf98, ACTRT3, ZBTB4, SLC35G6, POLR2A, TES, STAP2, MPND,
ID2, POLR2J3, XKR7, CABIN1, PEX39, ID1, SLC37A3, POLG2, CFLAR, XKR6, UCKL1, UBE3C, ZNF425, ZNF398, H3-3B, MCOLN1, TNFRSF12A, THOC6, HCFC1R1, KRABD2, UBE2M, SRSF7, CHMP2A, SYBU, POFUT4,
HES1, NRAS, H1-2, SUMF2, FAM133B, TTYH2, RGS4, SCAMP3, PHF23, KDM4A, DVL2, CUL7, TRIM7, LPIN1, H4C5, CD320, LRRC37A3, UBC, SLC35E2B, RAB37, ZCWPW1, SPAAR, MPDU1, MEPCE, LOC100996842,
CD68, EIF1, ARID4A, TAF9, RAD17, AK6, CALM2, B3GALT4, ABCF3, SYNRG, DNAJC25-GNG10, DNAJC25, PLCH2, CCN2, C6, NDFIP2, POLD1, MB, ABCA7, TNFRSF19, POR, PYGO2, LOC101928120, POLR3E, HLTF,
DCPS, SNAPC5, EDC4, CPLX2, UBA5, HNMT, SMARCD2, SNRNP70, PPP5D1P, FAM53C, CDC25C, CALM3, CXCR4, RPS11, CNKSR3, FOS, ACAD9, KIF27, GRK5, AP3M2, AKR1E2, SELENOH, NKX1-1, FRMD3, OVCA2,
KLF7, ZSCAN21, MRPS18B, PCIF1, FSCN1, AKAP8, MAN2C1, GLUL, SHBG, SAT2, OPRL1, LKAAEAR1, KAT5, ANKRD17, PTPN2, POMZP3, IQSEC3, GTF2H4, DNMT3A, SCFD1, FAM3C, H2AX, ADNP, RELB, DPY19L4,
PLEKHF2, LRCH3, MAZ, H3C13, H2BC18, SRSF5, LANCL2, H4C11, CERK, ZDHHC4, PPIA, PIGM, NXF1, RHOB, ZSCAN25, VPS52, USP17L5, USP17L30, USP17L29, USP17L28, USP17L27, USP17L26, USP17L25, USP17L24, RPS18,
PRKAR1A, HAGH, FAHD1, PCTP, FZD1, DDAH2, ARL6IP1, GBP4, ZNF23, ECT2L, BAG6, APOM, AFF1, SETD5, CXXC1, ZER1, PSMG1, LOC389831, EIF4A3, DDIT4, SNAP25, NPIPB9, PLK2, H4C12, DNAJB1,
USP42, TRMO, FGGY, TCAF2, ID3, SIRPB1, MRPL38, RAD23A, KLC2, DOLPP1, TMSB4X, SOD2, HBP1, NAT10, LEPROTL1, GUK1, LEKR1, CHGB, AFF4, ZCCHC14, SLMAP, RPL17-C18orf32, RPL17, C18orf32, TUBB,
HTR3B, GLYCTK, CYREN, CHST12, C17orf75, PSTK, NDUFB2, B3GAT3, TMBIM4, RNF225, RCC1, PRKRIP1, PIP5KL1, LOC102724652, CRYAA, TMC7, PPP4R3A, MTF2, H4C8, CYSLTR2, RGS2, FBXO34, ALKBH3, PCLO, FBF1,
TIGD3, POLR2J, EIF2D, DHRS3, COX16, PSMF1, CHD2, RING1, JUNB, RNF130, NUDCD3, TRAF6, RAG1, SH3TC1, PNRC1, JUN, WWOX, MMP24OS, MMP24-AS1-EDEM2, KMT2E, CCAR2, C8orf58, TMEM88, RCCD1, NAA38,
MTHFSD, CYB5D1, CEMP1, SLC8A1, ESYT2, ZNF786, SLC38A10, ECI1, AP1G2, UTP3, TXNDC15, SLC39A1, KPTN, CRTC2, CABYR, AARS2, CEP135, PGBDF, ZFAND2A, PACS1, ZKSCAN7, HBQ1, HBA1, GATD3B, GATD3,
DHX40, BMS1, THOC3, MRPL3, MICU2, KMT5B, CEP120, PDE4A, MTRES1, SRA1, COIL, CDC37L1, ANO6, EIF4A1, NEUROG3, INS

Factor: GLIS3 (GLIS family zinc finger 3)
